# male infertility due to acephalic spermatozoa

Organism: Homo sapiens
Source: GenCC gene-disease validity submissions

Genes (2):
- PMFBP1 (polyamine modulated factor 1 binding protein 1): definitive (autosomal recessive, ClinGen) PMID:30032984 PMID:30298696; supportive (autosomal recessive, Orphanet) PMID:30032984
- SUN5 (Sad1 and UNC84 domain containing 5): supportive (autosomal recessive, Orphanet) PMID:27640305

Identifier: MONDO:0035153
